Gene set: breast adenocarcinoma
Species: Homo sapiens
Database: Harmonizome dataset DISEASES Text-mining Gene-Disease Association Evidence Scores
Description: A breast carcinoma that originates in the milk ducts and/or lobules (glandular tissue) of the breast. (Human Disease Ontology, DOID_3458)
Set type: disease
Association: gene-disease associations from automated text-mining of biomedical literature
Measurement: association by text-mining

Genes (329):
CALCA, ALPG, ALPP, ALPL, SQSTM1, VCP, PIP, KRT7, ERBB2, BGLAP, ESR1, TNFRSF11B, GPR176, MUC21, KRT20, SVEP1, TNFRSF11A, PTH, TP53, ALDH3A1, PGR, ACP3, CTSC, ERI3, MUC4,
CST9, MUC1, CDH1, NMU, TNFSF11, PRSS3, MX1, MMP17, FDPS, CORO2A, MFGE8, EGFR, SLC2A13, KRT8, HADHA, EBAG9, SLC25A33, KRT5, IL2, NPLOC4, PLP2, UBXN6, HPSE, CASP3, NRARP,
ADPRH, FICD, BAX, CDH20, AKT1, TNF, TGFB1, COL1A2, TRARG1, DEGS2, GTF2B, CCDC62, SPMIP6, DNAJC12, PCCA, TAF8, ADGRF5, MUC5B, KHDRBS3, CDKN1A, CITED4, CSN1S1, VDR, CDH7, TGDS,
MCRIP2, NOA1, MUC2, ANKRD42, ANXA5, SYNJ2BP, SLC16A6, TAF12, FN1, PGM3, STAT5A, GRID2IP, GSTA4, AR, MIER1, MAEA, EFHD1, FOS, LALBA, CTSK, CSRP1, MMP9, GSTK1, MPZL2, IL6,
NDST2, TOP1, ADK, GSTA3, GSTA2, MTPAP, GSTA1, CD4, HOOK1, LRP5, F2, ACKR5, CDX2, ATF7, TICAM2, PLAU, DNAH8, KRT14, GH2, S100A6, PTHLH, PLEKHF1, CDH19, PGRMC2, UPP1,
SPDEF, NTRK3, S100A1, PSMC1, LGALS7, ROR1, PTGER4, WIPI1, RIN3, NQO1, SMUG1, MN1, MOCS1, ANXA1, PXN, GABARAPL1, CDY2A, PDPN, SEMA3E, CALCR, MT1M, ZHX2, S100P, S100A4, IL4I1,
FHOD1, SPAM1, ARL2, GH1, CCL16, TSPO, LOX, IBSP, SST, ATF2, DIAPH1, PARP1, RARRES1, SRC, DAAM2, FMNL2, WDR74, CYP1A1, IGF1, LONP1, CACNA1B, SLCO1A2, CASP7, SPARC, GRIK2,
KIN, PDCL2, FMNL1, ATR, S100A2, CCND1, FUT3, NACC1, LPO, ESR2, HIVEP3, CSNK1E, MMRN1, ZNF224, CCNB1, PRAMEF10, GGPS1, NFATC1, FSCN1, TRPC3, INS, THY1, KRT15, EFNA1, IFNA1,
RGMA, HRAS, EPHA2, RPS26, AHSG, IRX2, CASP9, DIAPH2, RNF25, ALB, TRPM8, CTSD, MTA1, TYMS, CRK, TRPV6, PLG, ITGA2, CASP8, OPTN, CPAP, KRT2, LTA, RHOB, DRAM1,
COL18A1, VEGFA, CDK1, KLK3, ACP5, WNT16, PBX2, ICMT, NTHL1, BECN1, HK1, MAML1, SNX15, MMP1, ALK, TOP2A, AMPH, CELSR2, CDY1B, RAB3GAP1, HMX2, SARS1, DAAM1, FOXO3, C1orf174,
FMN2, UVRAG, JUP, CSF2, CIITA, SCGB3A2, RTN4R, ANXA2, CLDN3, BRCA1, IGHV3-30, SLC16A4, ETV6, SLC16A3, IGLV7-43, BRCA2, CISH, SERPINB3, CCN6, CALR, ST3GAL4, PIDD1, MIB1, CDKN2A, CA9,
TAP1, SYP, SULT1E1, HEY1, PROM1, MARK2, GZMB, TXN, PIK3CA, HES5, FGFR1, NOTCH3, SLC2A1, PRF1, NOTCH4, ANKRD11, PBX1, CYP19A1, MET, HSP90B1, FASLG, CDK4, TG, SELE, MMP12,
EPCAM, IGHV5-51, TBCA, DKK1, APEH, NANOG, ATP6AP1, FUT4, MNX1, CD24, MED1, ERBB4, SOX2, TNKS2, DPEP1, MMP19, TARDBP, SPTBN1, LYZ, CD207, KPNA2, UBQLN2, INSC, LITAF, MAPK14,
ARAF, KRT19, TRAF6, DLC1
